Organism: Homo sapiens
Source: Harmonizome dataset COMPARTMENTS Curated Protein Localization Evidence Scores
Set type: cellular component
Association: protein-cellular component associations by integrating evidence from manual literature curation
Measurement: association by literature curation

Genes (31):
- LAMP5 (lysosome associated membrane protein 5)
- GPER1 (G protein-coupled estrogen receptor 1)
- CNTNAP2 (contactin associated protein 2)
- ROBO2 (roundabout guidance receptor 2)
- SHISA9 (shisa family member 9)
- SGCE (sarcoglycan epsilon)
- GABRG2 (gamma-aminobutyric acid type A receptor subunit gamma2)
- FZD7 (frizzled class receptor 7)
- FZD6 (frizzled class receptor 6)
- FZD3 (frizzled class receptor 3)
- FZD2 (frizzled class receptor 2)
- FZD1 (frizzled class receptor 1)
- SPTBN1 (spectrin beta, non-erythrocytic 1)
- TACR3 (tachykinin receptor 3)
- GABARAPL1 (GABA type A receptor associated protein like 1)
- ROBO1 (roundabout guidance receptor 1)
- GRIA1 (glutamate ionotropic receptor AMPA type subunit 1)
- OPRD1 (opioid receptor delta 1)
- KCNB1 (potassium voltage-gated channel subfamily B member 1)
- ATF4 (activating transcription factor 4)
- MYO1D (myosin ID)
- ANK1 (ankyrin 1)
- EPB41L3 (erythrocyte membrane protein band 4.1 like 3)
- PALM (paralemmin)
- ADORA1 (adenosine A1 receptor)
- GRIN1 (glutamate ionotropic receptor NMDA type subunit 1)
- KCNC3 (potassium voltage-gated channel subfamily C member 3)
- KCNJ11 (potassium inwardly rectifying channel subfamily J member 11)
- ITGA8 (integrin subunit alpha 8)
- MAPK8IP3 (mitogen-activated protein kinase 8 interacting protein 3)
- SLC1A2 (solute carrier family 1 member 2)

Gene set: neuron projection membrane
The portion of the plasma membrane surrounding a neuron projection. (Gene Ontology, GO_0032589)
